# ribosome

Organism: Sus scrofa
Source: Gene Ontology annotations
Aspect: cellular component
Evidence codes: IBA biological aspect of ancestor; IEA electronic annotation; ISS sequence or structural similarity

An intracellular organelle, about 200 A in diameter, consisting of RNA and protein. It is the site of protein biosynthesis resulting from translation of messenger RNA (mRNA). It consists of two subunits, one large and one small, each containing only protein and RNA. Both the ribosome and its subunits are characterized by their sedimentation coefficients, expressed in Svedberg units (symbol: S). Hence, the prokaryotic ribosome (70S) comprises a large (50S) subunit and a small (30S) subunit, while the eukaryotic ribosome (80S) comprises a large (60S) subunit and a small (40S) subunit. Two sites on the ribosomal large subunit are involved in translation, namely the aminoacyl site (A site) and peptidyl site (P site). Ribosomes from prokaryotes, eukaryotes, mitochondria, and chloroplasts have characteristically distinct ribosomal proteins.

Genes annotated directly (11):
- EEF1A1 (eukaryotic translation elongation factor 1 alpha 1): is active in, IEA
- HSPA14 (heat shock protein family A (Hsp70) member 14): colocalizes with, IBA; IEA
- MRPS7 (mitochondrial ribosomal protein S7): is active in, IBA
- NR0B1 (nuclear receptor subfamily 0 group B member 1): located in, IEA; ISS
- RPL10L (ribosomal protein L10 like): located in, IEA | part of, IEA
- RPL22 (ribosomal protein L22): is active in, IEA | located in, IEA
- RPS26 (ribosomal protein S26): located in, IEA | part of, IEA; ISS
- RPS28 (ribosomal protein S28): located in, IEA | part of, ISS; IEA
- RPS29 (ribosomal protein S29): located in, IEA | part of, ISS
- RPS4X (ribosomal protein S4 X-linked): located in, IEA | part of, IEA
- RPS5 (ribosomal protein S5): is active in, IBA

Genes annotated directly: located in, IEA (248):
A0A286ZI20, A0A286ZJ84, A0A286ZLG7, A0A286ZN03, A0A286ZPT4, A0A286ZYG1, A0A286ZZT1, A0A287A0X9, A0A287A0Y8, A0A287A3F6, A0A287A730, A0A287AAN1, A0A287AF12, A0A287AQP3, A0A287ARH8, A0A287ATQ7, A0A287AW71, A0A287AWW2, A0A287AZ41, A0A287B0X4, A0A287B153, A0A287B539, A0A287B5R7, A0A287B8F8, A0A287BAK0,
A0A287BCR5, A0A287BKA7, A0A287BKV8, A0A287BLX7, A0A287BM12, A0A287BPA1, A0A287BRC7, A0A287BRE8, A0A287BRW3, A0A4X1T5S0, A0A4X1TAM1, A0A4X1TC40, A0A4X1TRA8, A0A4X1U758, A0A4X1UV19, A0A4X1VT12, A0A5G2QBW0, A0A5G2QHB8, A0A5G2QUR2, A0A5G2QVN8, A0A8D0PPM8, A0A8D0VK21, A0A8D1GXN2, A0A8D1HCE4, A0A8D1WB16,
A0A8W4F6S6, A0A8W4F6T5, A0A8W4F774, A0A8W4F7A6, A0A8W4F7D1, A0A8W4F7J1, A0A8W4F7Y1, A0A8W4F8C7, A0A8W4F8G1, A0A8W4F8S1, A0A8W4F8X4, A0A8W4F9H8, A0A8W4FAV9, A0A8W4FBF3, A0A8W4FDH2, A0A8W4FDX6, A0A8W4FE05, A0A8W4FE75, A0A8W4FEC2, A0A8W4FEF6, A0A8W4FEG7, A0A8W4FEU4, A0A8W4FF16, A0A8W4FF74, A0A8W4FFM0,
A0A8W4FFU5, A0A8W4FGN7, A0A8W4FH30, A0A8W4FH69, A0A8W4FHC2, A0A8W4FHC3, A0A8W4FI33, A0A8W4FIA5, A0A8W4FIH6, A0A8W4FIK3, A0A8W4FIN6, A0A8W4FJ61, A0A8W4FJD6, A0A8W4FJH4, A0A8W4FJS7, A0A8W4FJT2, A0A8W4FKD0, A0A8W4FKH5, A0A8W4FKQ6, A0A8W4FKY3, A0A8W4FL27, A0A8W4FL31, A0A8W4FLJ0, A0A8W4FLW0, A0A8W4FLW2,
A0A8W4FLX1, A0A8W4FM16, A0A8W4FMI9, A0A8W4FMK5, A0A8W4FNM9, A0A8W4FNS5, A0A8W4FNS9, A0A8W4FNU7, A0A8W4FP10, A0A8W4FP36, A0A8W4FP38, A0A8W4FQ15, A0A8W4FQ81, A0A8W4FQJ6, A0A8W4FR24, A0ACM8RFF0, ATM, CALR, EEF2, EIF4G1, F1RGC0, F1RJ35, F1RNZ2, F1RPY4, F1S2I6,
F1S4M2, F1SB47, F1SLI2, F1SML8, F1SMQ1, F1SNB6, F1SRB7, F1SUN6, F2Z522, F2Z5U0, FAU, FXR1, I3LBH4, LOC100155659, LOC100514137, LOC100525613, LOC100739087, LOC102163847, LOC110261249, LOC110262272, MRPL11, MRPL12, MRPL14, MRPL16, MRPL17,
MRPL18, MRPL19, MRPL2, MRPL20, MRPL21, MRPL22, MRPL23, MRPL24, MRPL3, MRPL33, MRPL34, MRPL35, MRPL36, MRPL37, MRPL49, MRPL9, MRPS11, MRPS14, MRPS15, MRPS17, MRPS18A, MRPS18B, MRPS18C, MRPS2, MRPS21,
MRPS23, MRPS30, MRPS5, MRPS6, MRPS9, NCK1, NUFIP2, PSMA6, RPL10, RPL11, RPL12, RPL13, RPL14, RPL15, RPL17, RPL18, RPL18A, RPL19, RPL21, RPL22L1, RPL23, RPL23A, RPL26, RPL26L1, RPL27,
RPL28, RPL29, RPL3, RPL31, RPL32, RPL34, RPL35, RPL35A, RPL36, RPL36A, RPL36AL, RPL37, RPL37A, RPL38, RPL39, RPL3L, RPL4, RPL5, RPL6, RPL8, RPL9, RPLP1, RPLP2, RPS11, RPS12,
RPS13, RPS14, RPS15, RPS15A, RPS16, RPS17, RPS18, RPS19, RPS2, RPS20, RPS21, RPS24, RPS27, RPS27A, RPS27L, RPS3A, RPS6, RPS7, RPS8, RPSA, Sus scrofa (pig) 5S ribosomal RNA (ENSSSCG00000031120.1, ENSSSCG00005035126.1, ENSSSCG00030019689.1), Sus scrofa (pig) 5S ribosomal RNA (multiple genes), UBA52

Genes annotated directly: is active in, IBA | located in, IEA (11):
- RPL13A (ribosomal protein L13a)
- A0A286ZWW9
- A0A8W4FB12
- LOC102162472 (small ribosomal subunit protein uS12m)
- A0A8D0MS13
- I3LMI4
- MRPL13 (mitochondrial ribosomal protein L13)
- RPS23 (ribosomal protein S23)
- I3L8K3
- MRPL4 (mitochondrial ribosomal protein L4)
- A0A286ZLV4

Complexes and other annotated entities (150):
- 5S ribosomal RNA (ENSSSCG00070020611.1): located in, IEA
- 5S ribosomal RNA (multiple genes): located in, IEA
- 5S ribosomal RNA (ENSSSCG00005017660.1): located in, IEA
- 5S ribosomal RNA (ENSSSCG00070025202.1): located in, IEA
- lncRNA (ENSSSCG00035006336.1): located in, IEA
- 5S ribosomal RNA (ENSSSCG00070006710.1): located in, IEA
- 5S ribosomal RNA (ENSSSCG00070003728.1): located in, IEA
- lncRNA (ENSSSCG00000041461.2): located in, IEA
- partial large subunit ribosomal RNA: located in, IEA
- 5S ribosomal RNA (ENSSSCG00070020396.1): located in, IEA
- lncRNA (ENSSSCG00070022916.1): located in, IEA
- 5S ribosomal RNA (ENSSSCG00070017353.1): located in, IEA
- 5S ribosomal RNA (ENSSSCG00070020097.1): located in, IEA
- 5S ribosomal RNA (ENSSSCG00070025462.1): located in, IEA
- lncRNA (ENSSSCG00070016036.1): located in, IEA
- lncRNA (ENSSSCG00045024842.1, ENSSSCG00055015005.1): located in, IEA
- rRNA (ENSSSCG00000018063.3, ENSSSCG00070030623.1): located in, IEA
- 5S ribosomal RNA (ENSSSCG00070026481.1): located in, IEA
- lncRNA (ENSSSCG00070022929.1): located in, IEA
- lncRNA (ENSSSCG00070021229.1): located in, IEA
- 5S ribosomal RNA (ENSSSCG00070028662.1): located in, IEA
- 5S ribosomal RNA (ENSSSCG00070030073.1): located in, IEA
- lncRNA (ENSSSCG00015063753.1): located in, IEA
- 5S ribosomal RNA (ENSSSCG00070004153.1): located in, IEA
- 5S ribosomal RNA (ENSSSCG00070016636.1): located in, IEA
- 5S ribosomal RNA (ENSSSCG00065005517.1): located in, IEA
- 5S ribosomal RNA (ENSSSCG00070023105.1): located in, IEA
- lncRNA (ENSSSCG00070010015.1): located in, IEA
- lncRNA (ENSSSCG00060073741.1): located in, IEA
- 5S ribosomal RNA (ENSSSCG00070009756.1): located in, IEA
- 12S ribosomal RNA: located in, IEA
- 5S ribosomal RNA (ENSSSCG00055015901.1): located in, IEA
- lncRNA (ENSSSCG00070010883.1): located in, IEA
- 5S ribosomal RNA (ENSSSCG00070019117.1): located in, IEA
- 5S ribosomal RNA (ENSSSCG00070024609.1): located in, IEA
- 5.8S ribosomal RNA (ENSSSCG00045028139.1): located in, IEA
- 5S ribosomal RNA (ENSSSCG00070025269.1): located in, IEA
- partial 16S ribosomal RNA: located in, IEA
- 5S ribosomal RNA (ENSSSCG00070026259.1): located in, IEA
- 5S ribosomal RNA (ENSSSCG00070029404.1): located in, IEA
- 5S ribosomal RNA (ENSSSCG00070021316.1): located in, IEA
- 5S ribosomal RNA (ENSSSCG00070018398.1): located in, IEA
- 5S ribosomal RNA (ENSSSCG00070009020.1): located in, IEA
- 5S ribosomal RNA (ENSSSCG00070010768.1): located in, IEA
- 5S ribosomal RNA (ENSSSCG00070008496.1): located in, IEA
- 5S ribosomal RNA (ENSSSCG00070016032.1): located in, IEA
- 5S ribosomal RNA (ENSSSCG00070023908.1): located in, IEA
- lncRNA (ENSSSCG00065069801.1): located in, IEA
- 5S ribosomal RNA (ENSSSCG00045013373.1, ENSSSCG00060064185.1, ENSSSCG00070011898.1): located in, IEA
- lncRNA (ENSSSCG00070020614.1): located in, IEA
- 5S ribosomal RNA (ENSSSCG00070005175.1): located in, IEA
- 5S ribosomal RNA (ENSSSCG00070029111.1): located in, IEA
- 5S ribosomal RNA (ENSSSCG00025010030.1, ENSSSCG00045008867.1): located in, IEA
- lncRNA (ENSSSCG00070009963.1): located in, IEA
- 5S ribosomal RNA (ENSSSCG00070026528.1): located in, IEA
- 5S ribosomal RNA (ENSSSCG00070005090.1): located in, IEA
- 5S ribosomal RNA (ENSSSCG00040058191.1): located in, IEA
- 5S ribosomal RNA (ENSSSCG00070008484.1): located in, IEA
- lncRNA (ENSSSCG00000052959.1): located in, IEA
- lncRNA (ENSSSCG00070016048.1): located in, IEA
- lncRNA (ENSSSCG00000056698.1): located in, IEA
- 5S ribosomal RNA from Sus scrofa (PDB 3J7Q, chain 7): located in, IEA
- 5S ribosomal RNA (ENSSSCG00070017734.1): located in, IEA
- lncRNA (ENSSSCG00015032243.1): located in, IEA
- 5S ribosomal RNA (ENSSSCG00070014580.1): located in, IEA
- 5S ribosomal RNA (ENSSSCG00070002588.1): located in, IEA
- 5S ribosomal RNA (ENSSSCG00070023048.1): located in, IEA
- 5S ribosomal RNA (ENSSSCG00070022578.1): located in, IEA
- 5S ribosomal RNA (ENSSSCG00070027405.1): located in, IEA
- 5S ribosomal RNA (ENSSSCG00070001173.1): located in, IEA
- 5S ribosomal RNA (ENSSSCG00070005420.1): located in, IEA
- 5S ribosomal RNA (ENSSSCG00070009853.1): located in, IEA
- lncRNA (ENSSSCG00070022937.1): located in, IEA
- 5S ribosomal RNA (ENSSSCG00070015703.1): located in, IEA
- 5S ribosomal RNA (ENSSSCG00070014132.1): located in, IEA
- rRNA (ENSSSCG00005033007.1): located in, IEA
- lncRNA (ENSSSCG00000041327.2): located in, IEA
- 5S ribosomal RNA (ENSSSCG00070019677.1): located in, IEA
- lncRNA (ENSSSCG00070010915.1): located in, IEA
- 16S ribosomal RNA: located in, IEA
- 5S ribosomal RNA (ENSSSCG00070029115.1): located in, IEA
- lncRNA (ENSSSCG00025023459.1): located in, IEA
- 5S ribosomal RNA (ENSSSCG00070000229.1): located in, IEA
- 5S ribosomal RNA (ENSSSCG00070002882.1): located in, IEA
- 5S ribosomal RNA (ENSSSCG00070003905.1): located in, IEA
- 5S ribosomal RNA (ENSSSCG00070004756.1): located in, IEA
- 5S ribosomal RNA (ENSSSCG00070000883.1): located in, IEA
- 5S ribosomal RNA (ENSSSCG00070004429.1): located in, IEA
- lncRNA (ENSSSCG00070004841.1): located in, IEA
- lncRNA (ENSSSCG00000058037.1): located in, IEA
- lncRNA (ENSSSCG00000053685.1): located in, IEA
- 5S ribosomal RNA (ENSSSCG00070011312.1): located in, IEA
- 5S ribosomal RNA (ENSSSCG00070004325.1): located in, IEA
- rRNA (ENSSSCG00015032305.1): located in, IEA
- 5S ribosomal RNA (ENSSSCG00070002475.1): located in, IEA
- 5S ribosomal RNA (ENSSSCG00005014156.1): located in, IEA
- 5S ribosomal RNA (ENSSSCG00030042584.1, ENSSSCG00035008847.1): located in, IEA
- 5S ribosomal RNA (ENSSSCG00070012054.1): located in, IEA
- 5S ribosomal RNA (ENSSSCG00070009584.1): located in, IEA
- 5S ribosomal RNA (ENSSSCG00070001670.1): located in, IEA
- 28S ribosomal RNA from Sus scrofa (PDB 3J7Q, chain 5): located in, IEA
- 5S ribosomal RNA (ENSSSCG00070010590.1): located in, IEA
- 5S ribosomal RNA (ENSSSCG00070004320.1): located in, IEA
- 5S ribosomal RNA (ENSSSCG00070025764.1): located in, IEA
- lncRNA (ENSSSCG00050020407.1): located in, IEA
- 5S ribosomal RNA (ENSSSCG00070003203.1): located in, IEA
- 5S ribosomal RNA (ENSSSCG00070021776.1): located in, IEA
- 5S ribosomal RNA (ENSSSCG00070008926.1): located in, IEA
- 5S ribosomal RNA (ENSSSCG00070019856.1): located in, IEA
- 5S ribosomal RNA (ENSSSCG00070012047.1): located in, IEA
- 5S ribosomal RNA (ENSSSCG00070017743.1): located in, IEA
- 16S ribosomal RNA, mitochondrial from Sus scrofa (PDB 6GB2, chain BA): located in, IEA
- 5S ribosomal RNA (ENSSSCG00070030285.1): located in, IEA
- 5S ribosomal RNA (ENSSSCG00070021169.1): located in, IEA
- partial 5S ribosomal RNA: located in, IEA
- 5S ribosomal RNA (ENSSSCG00070024014.1): located in, IEA
- 5S ribosomal RNA (ENSSSCG00070004701.1): located in, IEA
- 5S ribosomal RNA (ENSSSCG00070019518.1): located in, IEA
- 5S ribosomal RNA (ENSSSCG00070029425.1): located in, IEA
- 5S ribosomal RNA (ENSSSCG00070030438.1): located in, IEA
- 5S ribosomal RNA (ENSSSCG00070003132.1): located in, IEA
- lncRNA (ENSSSCG00070006258.1): located in, IEA
- lncRNA (ENSSSCG00070010014.1): located in, IEA
- lncRNA (ENSSSCG00050020542.1): located in, IEA
- 5S ribosomal RNA (ENSSSCG00070001402.1): located in, IEA
- 5S ribosomal RNA (ENSSSCG00070003803.1): located in, IEA
- lncRNA (ENSSSCG00000063471.1): located in, IEA
- 5S ribosomal RNA (ENSSSCG00030022729.1): located in, IEA
- 5S ribosomal RNA (ENSSSCG00070016901.1): located in, IEA
- lncRNA (ENSSSCG00070022918.1): located in, IEA
- lncRNA (ENSSSCG00070012554.1): located in, IEA
- 5S ribosomal RNA (ENSSSCG00070007284.1): located in, IEA
- 5S ribosomal RNA (ENSSSCG00070017284.1): located in, IEA
- 5S ribosomal RNA (ENSSSCG00070006863.1): located in, IEA
- 5S ribosomal RNA (ENSSSCG00070006199.1): located in, IEA
- lncRNA (ENSSSCG00015044856.1): located in, IEA
- 28S ribosomal RNA from Sus scrofa (PDB 3J7P, chain 5): located in, IEA
- lncRNA (ENSSSCG00070012793.1): located in, IEA
- 5S ribosomal RNA (ENSSSCG00070010426.1): located in, IEA
- 5S ribosomal RNA (ENSSSCG00070000510.1): located in, IEA
- 5S ribosomal RNA (ENSSSCG00070020578.1): located in, IEA
- lncRNA (ENSSSCG00045012635.1): located in, IEA
- 5S ribosomal RNA (ENSSSCG00070012051.1): located in, IEA
- 18S Ribosomal RNA from Sus scrofa (PDB 3J7P, chain S2): located in, IEA
- partial small subunit ribosomal RNA: located in, IEA
- 5S ribosomal RNA (ENSSSCG00070018564.1): located in, IEA
- 5S ribosomal RNA (ENSSSCG00070029946.1): located in, IEA
- 5S ribosomal RNA (ENSSSCG00070004311.1): located in, IEA
- lncRNA (ENSSSCG00070016026.1): located in, IEA
- 5S ribosomal RNA (ENSSSCG00070025274.1): located in, IEA

Further genes annotated to more specific terms (77):
- A0A8D0ZHN3
- A0A8W4FRB4
- MRPL32 (mitochondrial ribosomal protein L32)
- MRPL44 (mitochondrial ribosomal protein L44)
- GCN1 (GCN1 activator of EIF2AK4)
- MRPS26 (mitochondrial ribosomal protein S26)
- CHCHD1 (coiled-coil-helix-coiled-coil-helix domain containing 1)
- MRPL50 (mitochondrial ribosomal protein L50)
- HBS1L (HBS1 like translational GTPase)
- RPL30 (ribosomal protein L30)
- APOD (apolipoprotein D)
- A0A8W4FJQ4
- MRPL47 (mitochondrial ribosomal protein L47)
- A0A5G2QBT0
- NEMF (nuclear export mediator factor)
- A0A5G2QQZ4
- ETF1 (eukaryotic translation termination factor 1)
- MRPL55 (mitochondrial ribosomal protein L55)
- RNF14 (ring finger protein 14)
- MRPL30 (mitochondrial ribosomal protein L30)
- A0A8W4FCJ8
- MRPL58 (mitochondrial ribosomal protein L58)
- MRPL38 (mitochondrial ribosomal protein L38)
- F1SBK3
- RPL7 (ribosomal protein L7)
- MRPL52 (mitochondrial ribosomal protein L52)
- USP10 (ubiquitin specific peptidase 10)
- MRPL41 (mitochondrial ribosomal protein L41)
- ISG15 (ISG15 ubiquitin like modifier)
- GADD45GIP1 (GADD45G interacting protein 1)
- MRPL43 (mitochondrial ribosomal protein L43)
- A0A287AZ95
- ABCE1 (ATP binding cassette subfamily E member 1)
- RPS3 (ribosomal protein S3)
- RNF10 (ring finger protein 10)
- MRPL15 (mitochondrial ribosomal protein L15)
- DDX3X (DEAD-box helicase 3 X-linked)
- A0A5G2QST0
- A0A5G2RDX8
- MRPS35 (mitochondrial ribosomal protein S35)
- MTG2 (mitochondrial ribosome associated GTPase 2)
- MRPS27 (mitochondrial ribosomal protein S27)
- LOC100627129 (large ribosomal subunit protein uL1 pseudogene)
- A0A8W4F9X9
- GSPT1 (G1 to S phase transition 1)
- LTN1 (listerin E3 ubiquitin protein ligase 1)
- A0A287BHR5
- MRPL42 (mitochondrial ribosomal protein L42)
- ASCC3 (activating signal cointegrator 1 complex subunit 3)
- ASCC2 (activating signal cointegrator 1 complex subunit 2)
- ZCCHC17 (zinc finger CCHC-type containing 17)
- MRPS34 (mitochondrial ribosomal protein S34)
- MRPL48 (mitochondrial ribosomal protein L48)
- MRPS31 (mitochondrial ribosomal protein S31)
- MRPL46 (mitochondrial ribosomal protein L46)
- RPL7A (ribosomal protein L7a)
- RIOK3 (RIO kinase 3)
- MRPL57 (mitochondrial ribosomal protein L57)
- RPS25 (ribosomal protein S25)
- UBC (ubiquitin C)
- MRPS10 (mitochondrial ribosomal protein S10)
- MTG1 (mitochondrial ribosome associated GTPase 1)
- PELO (pelota mRNA surveillance and ribosome rescue factor)
- MRPL40 (mitochondrial ribosomal protein L40)
- RPLP0 (ribosomal protein lateral stalk subunit P0)
- RPS9 (ribosomal protein S9)
- MRPL51 (mitochondrial ribosomal protein L51)
- DAP3 (death associated protein 3)
- MRPL1 (mitochondrial ribosomal protein L1)
- A0A287BPV7
- RNF25 (ring finger protein 25)
- RPS10 (ribosomal protein S10)
- RPL10A (ribosomal protein L10a)
- MRPL54 (mitochondrial ribosomal protein L54)
- MRPL10 (mitochondrial ribosomal protein L10)
- RPL7L1 (ribosomal protein L7 like 1)
- A0A5G2QAN6

Identifier: GO:0005840
Parent terms: is a intracellular membraneless organelle
Child terms with annotated genes: organellar ribosome (68); cytosolic ribosome (212); ribosomal subunit (260)
